# endoplasmic reticulum exit site

Organism: Homo sapiens
Source: miEAA, miRPathDB GO Cellular component mature

microRNAs (1):
hsa-miR-193b-3p
